# TMF1 (TATA element modulatory factor 1)

Organism: Homo sapiens
Source: ChEA3 tissue library, osteoblast
Content: genes co-expressed with the factor in samples of this tissue

Co-expressed genes (300):
TRIP11, UFL1, HOOK3, USO1, RAB3GAP2, TMED7, EXOC5, AKAP11, SLC30A9, LARP1B, PHF20L1, SPOPL, TBC1D23, STAM2, CASD1, IBTK, AFF4, VPS54, LMBR1, LTN1, PRRC1, ZDHHC21, GOLGA5, ARFGEF1, PPIP5K2,
MON2, DIS3, PTAR1, TTC3, DHX29, SLK, TAOK1, CRYBG3, MAP2K4, GTF2A1, RSPRY1, ZNF12, EDEM3, PJA2, MTDH, UBR3, ZDHHC20, AKAP9, TMEM263, URI1, LYSMD3, TENT2, ZBTB11, STRN, BRAF,
CLTC, SPAG9, RELCH, CUL5, DNAJB14, BTBD7, ZNF800, ARID4B, ZNF148, ZBTB41, BNIP2, CCDC186, HYCC2, MAN1A2, ANKRD26, SENP6, ANKRD12, ZMYM4, CHD9, SEC31A, SCFD1, UGGT2, KLHL9, DPY19L3, CAMSAP2,
TMED10, GOLGB1, ZBTB1, TMTC3, RPS6KB1, RBAK, HEATR5B, RBM41, MICU3, RUFY2, USP47, COG3, USP45, GPATCH2L, MINDY2, ARFIP1, FNDC3B, SETD7, EIF2AK3, SPRED1, UBE3A, MARCHF7, DENND1B, TRAPPC11, SGPP1,
NEMF, ZXDB, ZNF616, ITSN2, MAP4K5, RPS6KA3, SLC30A5, ATP11B, OAT, SLC39A6, MYO9A, LEMD3, KLF12, ARFGAP3, BRD10, SEC24A, SIKE1, AHI1, ANKIB1, SKIC3, MORC3, TM9SF2, ITCH, FAT1, EXOC1,
SLC41A2, DMXL2, SLC35A3, TMX3, GOLGA4, GOLM2, MED13, PIK3CA, FHIP2A, ARL5A, IQGAP1, CDC50A, MTM1, STT3B, PIBF1, HCFC2, ANKRD13C, EEA1, MIGA1, USP24, ZMYM6, ESYT2, INO80D, BBOF1, SLC25A46,
ZNF638, TM9SF3, DNAJC10, ZNF518A, PIK3C2A, RAD17, SSR1, XIAP, GMCL1, DNAJC3, TRAPPC8, RAB6A, GNAQ, PPP2R5E, MIB1, LCA5, USP16, SCYL2, USP34, SEC23A, PPM1A, FBXO28, C2orf69, ZC2HC1A, CMTR2,
GPR180, TMEM181, LMAN1, SCAF11, NIPBL, FER, BMPR2, WWP1, MAP3K2, PLEKHA8, MKLN1, ERLEC1, ATF2, RNMT, CEP290, USP38, AP1G1, GNG12, MED23, CCNT2, KLHL20, ZNF25, LNPEP, ATRX, RANBP2,
DPP8, ZYG11B, ARL1, TNKS2, SRPK2, ZFP30, TWF1, CHIC1, ROCK1, RABGEF1, UBA5, LPGAT1, PGGT1B, MAP9, PUS7L, ZNF441, TRPC1, ARHGAP35, FAM114A1, TRIM13, XRN1, ZMPSTE24, RLIM, RBM12B, KRIT1,
FBXL17, FKTN, EFR3A, MFN1, CLOCK, AP5M1, RAB2A, MYO1B, SECISBP2L, HACE1, ZHX1, ZNF491, MYO1E, EPDR1, RGPD6, CAPN7, DOCK5, RAPGEF2, IFT88, KLHDC10, SETX, CHM, CARNMT1, DMXL1, MANEA,
KIFAP3, SCAMP1, AGL, HECTD1, ZMYM5, RPS6KC1, NUFIP2, TASOR, KCTD3, ZNF189, VPS4B, ATMIN, ZNF44, BPTF, ASH1L, DCAF10, SLC33A1, FBXO30, EXOC8, ATP7A, SPPL2A, LATS1, ZC3H11A, ZBTB21, CMTM6,
PNPLA8, OXR1, ELK4, IL13RA1, BMI1, WASHC4, FRS2, RAP2C, FBXL3, ZNF761, NAA30, CNOT6L, CLIC4, PPP4R2, ZNF287, PAN3, CGGBP1, TXNRD3, SPAST, MFSD8, ARB2A, PDXDC1, ZNF565, ZNF841, RO60
